# ketone body biosynthetic process

Organism: Macaca mulatta
Source: Gene Ontology annotations
Aspect: biological process
Evidence codes: IBA biological aspect of ancestor; IEA electronic annotation

The chemical reactions and pathways resulting in the formation of ketone bodies, any one of the three substances: acetoacetate, D-3-hydroxybutyrate (beta-hydroxybutyrate) or acetone. Biosynthesis involves the formation of hydroxymethylglutaryl-CoA, which is cleaved to acetate and acetyl-CoA.

Genes annotated directly (3):
- HMGCS2 (3-hydroxy-3-methylglutaryl-CoA synthase 2): involved in, IEA
- HMGCL (3-hydroxy-3-methylglutaryl-CoA lyase): involved in, IEA; IBA
- HMGCLL1 (3-hydroxy-3-methylglutaryl-CoA lyase like 1): involved in, IBA; IEA

Identifier: GO:0046951
Synonyms: ketogenesis; ketone body anabolism; ketone body biosynthesis; ketone body formation; ketone body synthesis
Parent terms: is a small molecule biosynthetic process; is a fatty acid derivative biosynthetic process
